Organism: Homo sapiens
Source: Enrichr library Cancer Cell Line Encyclopedia
Set type: genes highly expressed in a cancer cell line relative to other lines
Resource: https://portals.broadinstitute.org/ccle/home

Genes (66):
SEPTIN4, ACTC1, ALOX12B, ALPP, ANGPTL7, ANXA10, ARTN, BCO2, BDKRB1, CABIN1, CDSN, CLCN1, CYP24A1, DIO2, DUOX1, EGFR, HCG9, KRT13, KRT14, KRT33B, KRT34, KRT5, KRTDAP, L3MBTL1, LAMC3,
LANCL2, LCE3D, LINC00470, LOC100292680, LOC100505763, LOC100507466, LOC285878, MAGEA10, MAGEB2, MAVS, MIR4500HG, MRPS17, NGF, NIPSNAP2, NPAS1, PI3, PKD1L1-AS1, PRMT8, RBP4, RPTN, RYR1, SBSN, SCGB1A1, SEC61G, SERPINB13,
SERPINB3, SFTA1P, SLC47A2, SOST, SPECC1L, SPMIP3, SPRR1A, SPRR1B, TNNT2, TREML3P, VWA7, WFDC12, WFDC5, WNT3, XK, ZNF713

Gene set: KYSE520 OESOPHAGUS
